Phenotype: increased cellular inositol pentakisphosphate level
Species: Schizosaccharomyces pombe
Database: PomBase single-locus phenotype annotations
Description: A cell phenotype observed in the vegetative growth phase of the life cycle in which the amount of any myo-inositol pentakisphosphate measured in a cell is higher than normal.
Identifier: FYPO:0003726
Synonyms: increased cellular inositol pentakisphosphate level during vegetative growth; increased cellular myo-inositol pentakisphosphate level
Parent terms: is a increased level of substance in cell during vegetative growth

Genes whose perturbation gives this phenotype (1):
- aps1 (diadenosine 5',5'''-p1,p6-hexaphosphate hydrolase Aps1): aps1delta (deletion, Substance quantification) PMID:12387729
